Set: MP_ABNORMAL_SCROTUM_MORPHOLOGY
Species: Mus musculus
Database: MSigDB 2026.2.Mm, Mammalian Phenotype Ontology
Description: any structural anomaly of the external sac of skin that encloses the testes
Exact source: MP:0002669

Members (9):
Ar Cyp11a1 Foxp3 Gnrh1 Hoxa10 Hsp90aa1 Lbr Lhcgr Prl3c1
